microRNA set: RP11-23J9.4
Species: Homo sapiens
Database: miEAA, NPInter mature

microRNAs (1):
hsa-miR-106a-3p
